secondary active transmembrane transporter activity (GO:0015291)
Saccharomyces cerevisiae, YeastEnrichr library GO Molecular Function 2018

Set type: genes annotated to a Gene Ontology molecular function

Genes (15):
AGC1, ARR3, CTP1, DIC1, JEN1, MIR1, PHO84, PHO87, PHO89, PHO90, PHO91, PIC2, YHL008C, YHM2, YIA6
